Organism: Arabidopsis thaliana
Source: AGRIS AtRegNet (part 1 of 4)

DAP-seq targets, PMID 27203113 (11174):
3BETAHSD/D1, 3BETAHSD/D2, 3xHMG-box1, 4CL2, 4CL3, 4CL5, 4CL8, 5-FCL, 5PTASE11, A/N-InvB, A/N-InvC, A/N-InvD, AAC1, AACT1, AAE11, AAE12, AAE13, AAE15, AAE16, AAE17, AAE18, AAE3, AAP1, AAP3, AAP4,
AAP5, AAP7, AAPT1, AAPT2, AARE, AATP1, ABA2, ABA4, ABC4, ABCA11, ABCA9, ABCB1, ABCB11, ABCB12, ABCB15, ABCB19, ABCB2, ABCB22, ABCB24, ABCB25, ABCB27, ABCB28, ABCB4, ABCB6, ABCB9,
ABCC1, ABCC11, ABCC12, ABCC14, ABCC2, ABCC3, ABCC4, ABCC5, ABCC8, ABCD1, ABCF1, ABCG1, ABCG11, ABCG16, ABCG18, ABCG2, ABCG21, ABCG22, ABCG24, ABCG25, ABCG3, ABCG34, ABCG41, ABCG5, ABCI10,
ABCI11, ABCI14, ABCI20, ABCI8, ABCI9, ABF1, ABF3, ABF4, ABI1, ABI2, ABI3, ABI5, ABIL2, ABO1, ABO3, ABO5, ABR1, ABS2, ACA10, ACA2, ACA4, ACA8, ACA9, ACBP1, ACC1,
ACD2, ACD5, ACD6, ACHT3, ACHT4, ACHT5, ACI1, ACL, ACL5, ACLB-1, ACO1, ACO2, ACO3, ACP2, ACR10, ACR11, ACR3, ACR7, ACS2, ACS5, ACS6, ACS7, ACS8, ACT11, ACT7,
ACT8, ACT9, ACYB-2, ADAP, ADC1, ADC2, ADF1, ADF5, ADG1, ADK1, ADK2, ADNT1, ADR1, ADR1-L2, ADS1, ADS2, ADSS, ADT2, ADT4, AER, AFB3, AFB4, AFH1, AFO, AFP2,
AFP3, AG, AGAL1, AGC1.7, AGC2-1, AGD1, AGD13, AGD2, AGD5, AGD6, AGD9, AGF2, AGG3, AGK2, AGL103, AGL104, AGL12, AGL15, AGL16, AGL17, AGL18, AGL20, AGL21, AGL24, AGL28,
AGL33, AGL34, AGL36, AGL39, AGL42, AGL46, AGL48, AGL56, AGL57, AGL6, AGL62, AGL65, AGL66, AGL71, AGL79, AGL8, AGL82, AGL83, AGL86, AGL87, AGL90, AGL95, AGO1, AGO10, AGO3,
AGO5, AGO6, AGP1, AGP10, AGP15, AGP2, AGP20, AGP24, AGP25, AGP27, AGP31, AGP4, AGP5, AGP6, AGP7, AGP9, AGT3, AHBP-1B, AHG1, AHL1, AHL18, AHL19, AHL22, AHP1, AHP3,
AIG2, AIG2L, AIL5, AIL6, AIL7, AILP1, AIM1, AIP2, AIR1, AIR3, AIR9, AIRP1, AIRP2, AK-HSDH II, AL1, AL3, AL5, AL6, AL7, ALA1, AlaAT1, ALB3, ALD1, ALDH10A8, ALDH2B4,
ALDH2C4, ALDH3H1, ALDH6B2, ALDH7B4, ALE1, ALE2, ALG10, ALL1, ALMT9, ALPHA DOX2, alpha-ADR, ALPHA-SNAP2, ALPHA-VPE, ALY1, ALY3, AMS, AMT1;2, AMY1, AMY3, AN3, ANAC026, ANAC087, ANL2, ANNAT1, ANNAT2,
ANNAT7, ANT, ANT1, ANTR2, ANX1, AO, AOAT2, AOC3, AOC4, AOP2, AOP3, AOR, AOS, AOX1D, AP2, AP4.3A, APC8, APD1, APG7, APG8A, APK, APK2B, APK3, APL, APL4,
APO1, APO4, APR1, APRL6, APRL7, APRR2, APRR6, APS2, APT1, APT2, APT3, APT4, APY2, AR401, AR791, ARA-2, ARA1, ARA4, ARA6, ARAB-1, ARABIDILLO-2, ARAC5, ARAC9, ARAD1, ARASP,
ARC5, ARCK1, ARD3, AREB3, ARF10, ARF11, ARF12, ARF13, ARF16, ARF17, ARF18, ARF19, ARF2, ARF20, ARF3, ARF4, ARF9, ARFB1A, ARG1, ARGAH1, ARI10, ARI12, ARI15, ARI2, ARI5,
ARI6, ARI9, ARIA, ARK3, ARL2, ARLA1C, ARO1, ARO3, ARO4, ARP1, ARP4A, ARPC1A, ARPC4, ARR11, ARR15, ARR4, ARR6, ARR7, ArRABA1h, ARV1, AS1, AS2, ASA1, ASE1, ASF1B,
ASG4, ASG8, ASHH1, ASL1, ASL15, ASL5, ASML2, ASP2, ASP4, ASPG1, AST56, AST91, AT-HSFB2B, AT-P4H-1, At17.1, AT1G01115, AT1G01180, AT1G01240, AT1G01250, AT1G01320, AT1G01390, AT1G01490, AT1G01570, AT1G01630, AT1G01830,
AT1G01840, AT1G01880, AT1G02020, AT1G02074, AT1G02080, AT1G02110, AT1G02210, AT1G02260, AT1G02360, AT1G02380, AT1G02391, AT1G02460, AT1G02470, AT1G02490, AT1G02600, AT1G02610, AT1G02630, AT1G02650, AT1G02660, AT1G02710, AT1G02750, AT1G02890, AT1G02990, AT1G03020, AT1G03040,
AT1G03210, AT1G03240, AT1G03280, AT1G03320, AT1G03365, AT1G03440, AT1G03457, AT1G03590, AT1G03720, AT1G03730, AT1G03820, AT1G03830, AT1G04000, AT1G04030, AT1G04140, AT1G04171, AT1G04290, AT1G04320, AT1G04330, AT1G04360, AT1G04380, AT1G04430, AT1G04445, AT1G04480, AT1G04501,
AT1G04555, AT1G04570, AT1G04670, AT1G04684, AT1G04720, AT1G04790, AT1G04880, AT1G04985, AT1G04990, AT1G05030, AT1G05060, AT1G05085, AT1G05120, AT1G05170, AT1G05205, AT1G05220, AT1G05280, AT1G05291, AT1G05310, AT1G05380, AT1G05430, AT1G05450, AT1G05520, AT1G05540, AT1G05550,
AT1G05577, AT1G05640, AT1G05650, AT1G05710, AT1G05785, AT1G05894, AT1G05920, AT1G05950, AT1G06020, AT1G06060, AT1G06070, AT1G06137, AT1G06148, AT1G06149, AT1G06200, AT1G06330, AT1G06340, AT1G06360, AT1G06420, AT1G06450, AT1G06475, AT1G06550, AT1G06580, AT1G06590, AT1G06640,
AT1G06840, AT1G06880, AT1G06890, AT1G06930, AT1G06980, AT1G06990, AT1G07100, AT1G07128, AT1G07170, AT1G07200, AT1G07210, AT1G07220, AT1G07280, AT1G07300, AT1G07380, AT1G07440, AT1G07473, AT1G07480, AT1G07520, AT1G07550, AT1G07650, AT1G07690, AT1G07710, AT1G07750, AT1G07760,
AT1G07850, AT1G07870, AT1G07990, AT1G08050, AT1G08160, AT1G08165, AT1G08270, AT1G08315, AT1G08340, AT1G08350, AT1G08440, AT1G08890, AT1G08910, AT1G08940, AT1G09040, AT1G09050, AT1G09060, AT1G09110, AT1G09130, AT1G09170, AT1G09195, AT1G09200, AT1G09250, AT1G09280, AT1G09320,
AT1G09400, AT1G09410, AT1G09440, AT1G09460, AT1G09575, AT1G09580, AT1G09625, AT1G09812, AT1G09880, AT1G09890, AT1G09920, AT1G09932, AT1G09980, AT1G10020, AT1G10095, AT1G10120, AT1G10300, AT1G10350, AT1G10410, AT1G10417, AT1G10610, AT1G10640, AT1G10652, AT1G10660, AT1G10682,
AT1G10690, AT1G10717, AT1G10747, AT1G10750, AT1G10780, AT1G10790, AT1G10810, AT1G10820, AT1G10850, AT1G10890, AT1G10900, AT1G11060, AT1G11090, AT1G11120, AT1G11125, AT1G11160, AT1G11170, AT1G11175, AT1G11185, AT1G11210, AT1G11362, AT1G11370, AT1G11380, AT1G11572, AT1G11660,
AT1G11700, AT1G11710, AT1G11820, AT1G11915, AT1G11925, AT1G11940, AT1G11950, AT1G11960, AT1G12000, AT1G12015, AT1G12050, AT1G12070, AT1G12080, AT1G12100, AT1G12120, AT1G12170, AT1G12180, AT1G12190, AT1G12320, AT1G12330, AT1G12380, AT1G12423, AT1G12500, AT1G12630, AT1G12720,
AT1G12790, AT1G12805, AT1G12930, AT1G12990, AT1G13000, AT1G13195, AT1G13200, AT1G13230, AT1G13310, AT1G13360, AT1G13370, AT1G13380, AT1G13390, AT1G13485, AT1G13570, AT1G13605, AT1G13607, AT1G13630, AT1G13635, AT1G13640, AT1G13670, AT1G13760, AT1G13820, AT1G13920, AT1G13930,
AT1G13940, AT1G14040, AT1G14048, AT1G14180, AT1G14240, AT1G14260, AT1G14330, AT1G14460, AT1G14480, AT1G14518, AT1G14580, AT1G14630, AT1G14650, AT1G14686, AT1G14688, AT1G14755, AT1G14770, AT1G14820, AT1G14910, AT1G14990, AT1G15090, AT1G15190, AT1G15320, AT1G15330, AT1G15410,
AT1G15430, AT1G15450, AT1G15490, AT1G15560, AT1G15650, AT1G15670, AT1G15740, AT1G15757, AT1G15760, AT1G15772, AT1G15840, AT1G15860, AT1G15970, AT1G16000, AT1G16220, AT1G16310, AT1G16500, AT1G16520, AT1G16550, AT1G16640, AT1G16670, AT1G16680, AT1G16750, AT1G16760, AT1G16770,
AT1G16790, AT1G16825, AT1G16940, AT1G16960, AT1G17080, AT1G17090, AT1G17145, AT1G17150, AT1G17285, AT1G17300, AT1G17340, AT1G17345, AT1G17390, AT1G17430, AT1G17500, AT1G17640, AT1G17665, AT1G17680, AT1G17744, AT1G17780, AT1G17830, AT1G17930, AT1G17940, AT1G18090, AT1G18130,
AT1G18210, AT1G18290, AT1G18410, AT1G18440, AT1G18460, AT1G18470, AT1G18610, AT1G18660, AT1G18700, AT1G18720, AT1G18740, AT1G18770, AT1G18810, AT1G18871, AT1G18900, AT1G18950, AT1G19010, AT1G19025, AT1G19160, AT1G19230, AT1G19320, AT1G19340, AT1G19370, AT1G19420, AT1G19430,
AT1G19470, AT1G19500, AT1G19540, AT1G19600, AT1G19620, AT1G19830, AT1G19835, AT1G19840, AT1G19860, AT1G19980, AT1G20070, AT1G20132, AT1G20135, AT1G20220, AT1G20240, AT1G20300, AT1G20360, AT1G20370, AT1G20380, AT1G20500, AT1G20530, AT1G20540, AT1G20550, AT1G20670, AT1G20690,
AT1G20720, AT1G20735, AT1G20740, AT1G20760, AT1G20800, AT1G20820, AT1G20823, AT1G20910, AT1G20970, AT1G21000, AT1G21010, AT1G21060, AT1G21065, AT1G21090, AT1G21140, AT1G21150, AT1G21300, AT1G21320, AT1G21327, AT1G21350, AT1G21440, AT1G21475, AT1G21490, AT1G21500, AT1G21510,
AT1G21520, AT1G21528, AT1G21530, AT1G21560, AT1G21738, AT1G21800, AT1G21810, AT1G21830, AT1G21835, AT1G21920, AT1G21945, AT1G21960, AT1G21975, AT1G21990, AT1G22010, AT1G22030, AT1G22065, AT1G22067, AT1G22110, AT1G22140, AT1G22160, AT1G22170, AT1G22180, AT1G22190, AT1G22230,
AT1G22290, AT1G22330, AT1G22350, AT1G22440, AT1G22480, AT1G22490, AT1G22560, AT1G22570, AT1G22600, AT1G22700, AT1G22720, AT1G22767, AT1G22810, AT1G22882, AT1G22980, AT1G23000, AT1G23030, AT1G23040, AT1G23050, AT1G23070, AT1G23074, AT1G23100, AT1G23130, AT1G23149, AT1G23150,
AT1G23170, AT1G23201, AT1G23205, AT1G23240, AT1G23270, AT1G23340, AT1G23350, AT1G23390, AT1G23440, AT1G23450, AT1G23460, AT1G23500, AT1G23510, AT1G23530, AT1G23560, AT1G23620, AT1G23700, AT1G23910, AT1G23920, AT1G24000, AT1G24010, AT1G24030, AT1G24060, AT1G24130, AT1G24140,
AT1G24160, AT1G24210, AT1G24212, AT1G24320, AT1G24388, AT1G24420, AT1G24485, AT1G24530, AT1G24577, AT1G24580, AT1G24620, AT1G24640, AT1G24650, AT1G24735, AT1G25230, AT1G25240, AT1G25300, AT1G25320, AT1G25370, AT1G25390, AT1G25400, AT1G25472, AT1G25500, AT1G25530, AT1G25550,
AT1G25570, AT1G26190, AT1G26290, AT1G26450, AT1G26460, AT1G26540, AT1G26558, AT1G26590, AT1G26610, AT1G26680, AT1G26710, AT1G26720, AT1G26730, AT1G26761, AT1G26762, AT1G26773, AT1G26790, AT1G26796, AT1G26798, AT1G26799, AT1G26860, AT1G26911, AT1G26916, AT1G26930, AT1G26940,
AT1G26950, AT1G27020, AT1G27040, AT1G27100, AT1G27135, AT1G27170, AT1G27180, AT1G27190, AT1G27200, AT1G27210, AT1G27220, AT1G27240, AT1G27250, AT1G27300, AT1G27420, AT1G27430, AT1G27461, AT1G27570, AT1G27580, AT1G27620, AT1G27640, AT1G27660, AT1G27670, AT1G27690, AT1G27750,
AT1G27900, AT1G28002, AT1G28007, AT1G28020, AT1G28070, AT1G28080, AT1G28090, AT1G28100, AT1G28120, AT1G28135, AT1G28160, AT1G28190, AT1G28260, AT1G28280, AT1G28305, AT1G28390, AT1G28395, AT1G28400, AT1G28447, AT1G28510, AT1G28570, AT1G28580, AT1G28591, AT1G28630, AT1G28640,
AT1G28730, AT1G29000, AT1G29025, AT1G29090, AT1G29100, AT1G29160, AT1G29190, AT1G29195, AT1G29290, AT1G29310, AT1G29320, AT1G29380, AT1G29520, AT1G29640, AT1G29650, AT1G29660, AT1G29715, AT1G29730, AT1G29740, AT1G29785, AT1G29820, AT1G29840, AT1G29850, AT1G29950, AT1G29965,
AT1G29980, AT1G30016, AT1G30030, AT1G30050, AT1G30060, AT1G30070, AT1G30080, AT1G30090, AT1G30200, AT1G30250, AT1G30260, AT1G30280, AT1G30282, AT1G30320, AT1G30340, AT1G30350, AT1G30430, AT1G30550, AT1G30660, AT1G30690, AT1G30740, AT1G30820, AT1G30845, AT1G30920, AT1G30945,
AT1G31040, AT1G31050, AT1G31163, AT1G31175, AT1G31210, AT1G31220, AT1G31245, AT1G31250, AT1G31270, AT1G31310, AT1G31319, AT1G31355, AT1G31370, AT1G31440, AT1G31460, AT1G31490, AT1G31530, AT1G31670, AT1G31710, AT1G31760, AT1G31772, AT1G31850, AT1G31875, AT1G31910, AT1G31935,
AT1G31940, AT1G31983, AT1G31990, AT1G32030, AT1G32045, AT1G32090, AT1G32110, AT1G32172, AT1G32190, AT1G32250, AT1G32337, AT1G32360, AT1G32390, AT1G32460, AT1G32470, AT1G32520, AT1G32570, AT1G32650, AT1G32670, AT1G32700, AT1G32740, AT1G32780, AT1G32860, AT1G32928, AT1G32930,
AT1G33055, AT1G33070, AT1G33080, AT1G33100, AT1G33102, AT1G33110, AT1G33120, AT1G33170, AT1G33200, AT1G33230, AT1G33250, AT1G33260, AT1G33330, AT1G33340, AT1G33440, AT1G33450, AT1G33470, AT1G33475, AT1G33480, AT1G33510, AT1G33530, AT1G33550, AT1G33600, AT1G33607, AT1G33610,
AT1G33612, AT1G33680, AT1G33700, AT1G33709, AT1G33740, AT1G33785, AT1G33835, AT1G33840, AT1G33860, AT1G33880, AT1G33890, AT1G33950, AT1G34010, AT1G34030, AT1G34060, AT1G34160, AT1G34250, AT1G34320, AT1G34360, AT1G34400, AT1G34405, AT1G34419, AT1G34420, AT1G34440, AT1G34530,
AT1G34640, AT1G34660, AT1G34680, AT1G34750, AT1G34904, AT1G35143, AT1G35146, AT1G35170, AT1G35200, AT1G35210, AT1G35220, AT1G35270, AT1G35290, AT1G35330, AT1G35333, AT1G35350, AT1G35365, AT1G35370, AT1G35461, AT1G35465, AT1G35480, AT1G35510, AT1G35513, AT1G35537, AT1G35570,
AT1G35600, AT1G35630, AT1G35660, AT1G35663, AT1G35745, AT1G35780, AT1G35820, AT1G35840, AT1G35900, AT1G35920, AT1G35950, AT1G35980, AT1G36010, AT1G36020, AT1G36030, AT1G36035, AT1G36040, AT1G36050, AT1G36060, AT1G36070, AT1G36095, AT1G36100, AT1G36105, AT1G36140, AT1G36185,
AT1G36190, AT1G36200, AT1G36210, AT1G36230, AT1G36250, AT1G36280, AT1G36290, AT1G36310, AT1G36320, AT1G36350, AT1G36406, AT1G36420, AT1G36450, AT1G36480, AT1G36510, AT1G36570, AT1G36580, AT1G36620, AT1G36630, AT1G36650, AT1G36660, AT1G36670, AT1G36700, AT1G36730, AT1G36732,
AT1G36880, AT1G36890, AT1G36920, AT1G36922, AT1G36927, AT1G36933, AT1G36936, AT1G36940, AT1G36942, AT1G36950, AT1G36960, AT1G36990, AT1G37000, AT1G37020, AT1G37036, AT1G37037, AT1G37057, AT1G37113, AT1G37120, AT1G37999, AT1G38149, AT1G38185, AT1G38416, AT1G40091, AT1G40470,
AT1G41840, AT1G41860, AT1G41870, AT1G42310, AT1G42350, AT1G42385, AT1G42390, AT1G42420, AT1G42430, AT1G42440, AT1G42450, AT1G42460, AT1G42470, AT1G42480, AT1G42520, AT1G42570, AT1G42700, AT1G42852, AT1G42888, AT1G42924, AT1G42980, AT1G43000, AT1G43020, AT1G43030, AT1G43040,
AT1G43060, AT1G43120, AT1G43150, AT1G43171, AT1G43270, AT1G43280, AT1G43300, AT1G43330, AT1G43387, AT1G43570, AT1G43624, AT1G43665, AT1G43667, AT1G43675, AT1G43680, AT1G43690, AT1G43715, AT1G43723, AT1G43724, AT1G43730, AT1G43770, AT1G43777, AT1G43810, AT1G43820, AT1G43835,
AT1G43845, AT1G43883, AT1G43897, AT1G43910, AT1G43940, AT1G43980, AT1G44010, AT1G44020, AT1G44030, AT1G44075, AT1G44085, AT1G44120, AT1G44150, AT1G44160, AT1G44191, AT1G44542, AT1G44608, AT1G44641, AT1G44674, AT1G44707, AT1G44740, AT1G44760, AT1G44830, AT1G44890, AT1G44920,
AT1G44990, AT1G45010, AT1G45150, AT1G45160, AT1G45180, AT1G45207, AT1G45231, AT1G45332, AT1G46192, AT1G46552, AT1G46840, AT1G47271, AT1G47300, AT1G47310, AT1G47317, AT1G47340, AT1G47360, AT1G47370, AT1G47380, AT1G47390, AT1G47400, AT1G47405, AT1G47460, AT1G47495, AT1G47530,
AT1G47570, AT1G47606, AT1G47625, AT1G47655, AT1G47670, AT1G47690, AT1G47705, AT1G47740, AT1G47765, AT1G47780, AT1G47790, AT1G47813, AT1G47860, AT1G47900, AT1G47910, AT1G47915, AT1G47970, AT1G47980, AT1G48010, AT1G48040, AT1G48080, AT1G48090, AT1G48150, AT1G48195, AT1G48210,
AT1G48220, AT1G48230, AT1G48290, AT1G48330, AT1G48360, AT1G48400, AT1G48422, AT1G48450, AT1G48530, AT1G48590, AT1G48598, AT1G48610, AT1G48670, AT1G48730, AT1G48745, AT1G48750, AT1G48830, AT1G48870, AT1G48900, AT1G48912, AT1G48970, AT1G49000, AT1G49050, AT1G49090, AT1G49110,
AT1G49170, AT1G49200, AT1G49210, AT1G49230, AT1G49260, AT1G49310, AT1G49360, AT1G49370, AT1G49420, AT1G49440, AT1G49460, AT1G49470, AT1G49475, AT1G49570, AT1G49610, AT1G49790, AT1G49800, AT1G49830, AT1G49850, AT1G49900, AT1G49930, AT1G49960, AT1G50020, AT1G50040, AT1G50100,
AT1G50110, AT1G50120, AT1G50130, AT1G50325, AT1G50330, AT1G50390, AT1G50410, AT1G50450, AT1G50470, AT1G50570, AT1G50590, AT1G50603, AT1G50630, AT1G50660, AT1G50670, AT1G50730, AT1G50732, AT1G50760, AT1G50800, AT1G50880, AT1G50930, AT1G50954, AT1G50970, AT1G51000, AT1G51035,
AT1G51050, AT1G51080, AT1G51130, AT1G51172, AT1G51175, AT1G51200, AT1G51300, AT1G51310, AT1G51340, AT1G51350, AT1G51355, AT1G51520, AT1G51538, AT1G51570, AT1G51610, AT1G51645, AT1G51670, AT1G51720, AT1G51750, AT1G51790, AT1G51805, AT1G51810, AT1G51820, AT1G51830, AT1G51870,
AT1G51890, AT1G51970, AT1G51980, AT1G52110, AT1G52140, AT1G52155, AT1G52190, AT1G52211, AT1G52300, AT1G52310, AT1G52315, AT1G52320, AT1G52342, AT1G52350, AT1G52415, AT1G52430, AT1G52560, AT1G52565, AT1G52600, AT1G52610, AT1G52695, AT1G52696, AT1G52700, AT1G52750, AT1G52820,
AT1G52825, AT1G52950, AT1G52990, AT1G53023, AT1G53035, AT1G53039, AT1G53050, AT1G53060, AT1G53163, AT1G53180, AT1G53210, AT1G53220, AT1G53285, AT1G53330, AT1G53350, AT1G53366, AT1G53370, AT1G53380, AT1G53400, AT1G53410, AT1G53430, AT1G53560, AT1G53625, AT1G53635, AT1G53640,
AT1G53645, AT1G53660, AT1G53785, AT1G53800, AT1G53820, AT1G53935, AT1G53950, AT1G53980, AT1G54020, AT1G54070, AT1G54095, AT1G54120, AT1G54200, AT1G54220, AT1G54240, AT1G54310, AT1G54410, AT1G54440, AT1G54460, AT1G54620, AT1G54700, AT1G54720, AT1G54740, AT1G54750, AT1G54775,
AT1G54790, AT1G54820, AT1G54840, AT1G54860, AT1G54890, AT1G54950, AT1G54955, AT1G55050, AT1G55070, AT1G55100, AT1G55152, AT1G55170, AT1G55200, AT1G55207, AT1G55210, AT1G55260, AT1G55265, AT1G55360, AT1G55400, AT1G55470, AT1G55475, AT1G55530, AT1G55550, AT1G55615, AT1G55680,
AT1G55690, AT1G55700, AT1G55710, AT1G55750, AT1G55760, AT1G55800, AT1G55820, AT1G55840, AT1G55960, AT1G55964, AT1G56020, AT1G56090, AT1G56210, AT1G56230, AT1G56242, AT1G56385, AT1G56390, AT1G56400, AT1G56415, AT1G56418, AT1G56423, AT1G56460, AT1G56480, AT1G56500, AT1G56610,
AT1G56620, AT1G56640, AT1G56660, AT1G56670, AT1G56700, AT1G57530, AT1G57540, AT1G57550, AT1G57600, AT1G57610, AT1G57650, AT1G57670, AT1G57690, AT1G57710, AT1G57720, AT1G57760, AT1G57765, AT1G57775, AT1G57777, AT1G57780, AT1G57790, AT1G57810, AT1G57840, AT1G57850, AT1G57860,
AT1G58007, AT1G58025, AT1G58037, AT1G58040, AT1G58055, AT1G58070, AT1G58090, AT1G58110, AT1G58130, AT1G58235, AT1G58242, AT1G58248, AT1G58265, AT1G58280, AT1G58400, AT1G58420, AT1G58460, AT1G58561, AT1G58590, AT1G59453, AT1G59535, AT1G59550, AT1G59630, AT1G59710, AT1G59722,
AT1G59740, AT1G59780, AT1G59790, AT1G59885, AT1G60010, AT1G60060, AT1G60070, AT1G60095, AT1G60120, AT1G60130, AT1G60150, AT1G60160, AT1G60230, AT1G60310, AT1G60610, AT1G60640, AT1G60670, AT1G60783, AT1G60900, AT1G60990, AT1G60995, AT1G61065, AT1G61080, AT1G61090, AT1G61093,
AT1G61105, AT1G61160, AT1G61165, AT1G61170, AT1G61180, AT1G61240, AT1G61255, AT1G61260, AT1G61320, AT1G61350, AT1G61353, AT1G61360, AT1G61370, AT1G61390, AT1G61420, AT1G61600, AT1G61620, AT1G61650, AT1G61660, AT1G61667, AT1G61730, AT1G61740, AT1G61750, AT1G61760, AT1G61840,
AT1G61890, AT1G61900, AT1G61910, AT1G61920, AT1G61980, AT1G62030, AT1G62045, AT1G62050, AT1G62085, AT1G62095, AT1G62120, AT1G62170, AT1G62210, AT1G62250, AT1G62270, AT1G62290, AT1G62301, AT1G62305, AT1G62310, AT1G62320, AT1G62370, AT1G62410, AT1G62420, AT1G62421, AT1G62422,
AT1G62480, AT1G62500, AT1G62510, AT1G62520, AT1G62660, AT1G62766, AT1G62790, AT1G62863, AT1G62870, AT1G62880, AT1G62950, AT1G62970, AT1G63010, AT1G63040, AT1G63060, AT1G63080, AT1G63100, AT1G63105, AT1G63140, AT1G63170, AT1G63200, AT1G63220, AT1G63290, AT1G63295, AT1G63300,
AT1G63410, AT1G63420, AT1G63430, AT1G63470, AT1G63480, AT1G63510, AT1G63580, AT1G63660, AT1G63720, AT1G63730, AT1G63740, AT1G63750, AT1G63820, AT1G63840, AT1G63850, AT1G63855, AT1G63920, AT1G63950, AT1G63960, AT1G64050, AT1G64065, AT1G64100, AT1G64140, AT1G64142, AT1G64180,
AT1G64235, AT1G64290, AT1G64300, AT1G64355, AT1G64385, AT1G64450, AT1G64510, AT1G64540, AT1G64572, AT1G64610, AT1G64620, AT1G64625, AT1G64700, AT1G64730, AT1G64760, AT1G64870, AT1G64880, AT1G64890, AT1G64920, AT1G65010, AT1G65032, AT1G65050, AT1G65150, AT1G65270, AT1G65342,
AT1G65352, AT1G65481, AT1G65486, AT1G65510, AT1G65690, AT1G65750, AT1G65780, AT1G65810, AT1G65830, AT1G65850, AT1G65920, AT1G65940, AT1G66020, AT1G66060, AT1G66070, AT1G66080, AT1G66100, AT1G66210, AT1G66235, AT1G66245, AT1G66360, AT1G66450, AT1G66460, AT1G66480, AT1G66490,
AT1G66510, AT1G66630, AT1G66650, AT1G66720, AT1G66760, AT1G66790, AT1G66855, AT1G66860, AT1G66870, AT1G66900, AT1G67050, AT1G67105, AT1G67120, AT1G67160, AT1G67190, AT1G67240, AT1G67250, AT1G67310, AT1G67328, AT1G67340, AT1G67350, AT1G67365, AT1G67480, AT1G67530, AT1G67623,
AT1G67645, AT1G67650, AT1G67660, AT1G67690, AT1G67700, AT1G67720, AT1G67792, AT1G67800, AT1G67820, AT1G67850, AT1G67865, AT1G67880, AT1G67950, AT1G68040, AT1G68140, AT1G68160, AT1G68220, AT1G68230, AT1G68238, AT1G68250, AT1G68270, AT1G68280, AT1G68330, AT1G68340, AT1G68350,
AT1G68360, AT1G68390, AT1G68400, AT1G68410, AT1G68430, AT1G68470, AT1G68490, AT1G68500, AT1G68552, AT1G68568, AT1G68570, AT1G68580, AT1G68710, AT1G68780, AT1G68810, AT1G68820, AT1G68905, AT1G68920, AT1G68935, AT1G68950, AT1G68970, AT1G69030, AT1G69140, AT1G69170, AT1G69190,
AT1G69250, AT1G69252, AT1G69280, AT1G69300, AT1G69360, AT1G69420, AT1G69430, AT1G69450, AT1G69485, AT1G69526, AT1G69570, AT1G69572, AT1G69580, AT1G69610, AT1G69680, AT1G69760, AT1G69790, AT1G69818, AT1G69825, AT1G69840, AT1G69860, AT1G69900, AT1G69910, AT1G69950, AT1G69990,
AT1G70000, AT1G70010, AT1G70020, AT1G70030, AT1G70040, AT1G70100, AT1G70110, AT1G70120, AT1G70130, AT1G70185, AT1G70200, AT1G70220, AT1G70250, AT1G70270, AT1G70280, AT1G70340, AT1G70360, AT1G70380, AT1G70390, AT1G70400, AT1G70420, AT1G70470, AT1G70518, AT1G70550, AT1G70581,
AT1G70630, AT1G70640, AT1G70740, AT1G70750, AT1G70780, AT1G70782, AT1G70790, AT1G70810, AT1G70900, AT1G70944, AT1G70970, AT1G70985, AT1G70990, AT1G71020, AT1G71070, AT1G71110, AT1G71240, AT1G71300, AT1G71360, AT1G71420, AT1G71680, AT1G71690, AT1G71691, AT1G71695, AT1G71700,
AT1G71710, AT1G71760, AT1G71828, AT1G71866, AT1G71870, AT1G71900, AT1G71950, AT1G71970, AT1G72010, AT1G72070, AT1G72140, AT1G72141, AT1G72160, AT1G72180, AT1G72200, AT1G72210, AT1G72220, AT1G72270, AT1G72340, AT1G72416, AT1G72430, AT1G72490, AT1G72500, AT1G72540, AT1G72570,
AT1G72600, AT1G72690, AT1G72700, AT1G72720, AT1G72790, AT1G72800, AT1G72840, AT1G72870, AT1G72880, AT1G72890, AT1G72950, AT1G72960, AT1G73020, AT1G73120, AT1G73130, AT1G73180, AT1G73200, AT1G73380, AT1G73390, AT1G73430, AT1G73530, AT1G73580, AT1G73600, AT1G73630, AT1G73660,
AT1G73770, AT1G73820, AT1G73850, AT1G73890, AT1G73950, AT1G74010, AT1G74130, AT1G74150, AT1G74205, AT1G74240, AT1G74320, AT1G74410, AT1G74440, AT1G74458, AT1G74510, AT1G74570, AT1G74630, AT1G74680, AT1G74730, AT1G74750, AT1G74790, AT1G74840, AT1G74860, AT1G74940, AT1G75000,
AT1G75050, AT1G75060, AT1G75210, AT1G75230, AT1G75260, AT1G75295, AT1G75388, AT1G75394, AT1G75400, AT1G75460, AT1G75480, AT1G75490, AT1G75510, AT1G75530, AT1G75560, AT1G75570, AT1G75580, AT1G75600, AT1G75610, AT1G75620, AT1G75710, AT1G75717, AT1G75730, AT1G75760, AT1G75770,
AT1G75800, AT1G75810, AT1G75880, AT1G75890, AT1G75900, AT1G75920, AT1G75970, AT1G75980, AT1G75990, AT1G76110, AT1G76140, AT1G76190, AT1G76230, AT1G76240, AT1G76250, AT1G76280, AT1G76350, AT1G76360, AT1G76400, AT1G76405, AT1G76460, AT1G76580, AT1G76590, AT1G76600, AT1G76610,
AT1G76620, AT1G76660, AT1G76770, AT1G76800, AT1G76830, AT1G76870, AT1G76880, AT1G76892, AT1G76910, AT1G76940, AT1G76954, AT1G76994, AT1G77020, AT1G77060, AT1G77090, AT1G77145, AT1G77150, AT1G77280, AT1G77290, AT1G77310, AT1G77400, AT1G77405, AT1G77460, AT1G77480, AT1G77500,
AT1G77525, AT1G77580, AT1G77600, AT1G77610, AT1G77640, AT1G77655, AT1G77660, AT1G77670, AT1G77680, AT1G77682, AT1G77746, AT1G77750, AT1G77765, AT1G77780, AT1G77800, AT1G77810, AT1G77830, AT1G77840, AT1G77855, AT1G77885, AT1G77890, AT1G77910, AT1G77930, AT1G77932, AT1G77940,
AT1G77992, AT1G78010, AT1G78030, AT1G78060, AT1G78095, AT1G78110, AT1G78140, AT1G78170, AT1G78200, AT1G78250, AT1G78265, AT1G78280, AT1G78400, AT1G78450, AT1G78480, AT1G78500, AT1G78530, AT1G78810, AT1G78820, AT1G78860, AT1G78865, AT1G78890, AT1G78922, AT1G79020, AT1G79030,
AT1G79070, AT1G79120, AT1G79130, AT1G79240, AT1G79420, AT1G79470, AT1G79480, AT1G79520, AT1G79570, AT1G79630, AT1G79640, AT1G79720, AT1G79740, AT1G79780, AT1G80000, AT1G80020, AT1G80030, AT1G80040, AT1G80060, AT1G80120, AT1G80170, AT1G80200, AT1G80220, AT1G80360, AT1G80430,
AT1G80450, AT1G80510, AT1G80520, AT1G80620, AT1G80640, AT1G80690, AT1G80750, AT1G80810, AT1G80870, AT1G80880, AT1G80940, AT1G80960, AT2G01023, AT2G01050, AT2G01060, AT2G01130, AT2G01210, AT2G01220, AT2G01240, AT2G01275, AT2G01372, AT2G01410, AT2G01460, AT2G01480, AT2G01560,
AT2G01580, AT2G01680, AT2G01710, AT2G01755, AT2G01800, AT2G01818, AT2G01840, AT2G01900, AT2G01913, AT2G01970, AT2G01990, AT2G02050, AT2G02060, AT2G02061, AT2G02170, AT2G02190, AT2G02205, AT2G02210, AT2G02290, AT2G02370, AT2G02400, AT2G02430, AT2G02490, AT2G02520, AT2G02550,
AT2G02610, AT2G02630, AT2G02640, AT2G02650, AT2G02680, AT2G02795, AT2G02830, AT2G02870, AT2G02880, AT2G02900, AT2G03010, AT2G03110, AT2G03180, AT2G03240, AT2G03250, AT2G03291, AT2G03300, AT2G03370, AT2G03410, AT2G03420, AT2G03470, AT2G03490, AT2G03500, AT2G03570, AT2G03580,
AT2G03630, AT2G03640, AT2G03650, AT2G03700, AT2G03750, AT2G03770, AT2G03790, AT2G03810, AT2G03850, AT2G03900, AT2G03930, AT2G03931, AT2G03932, AT2G03933, AT2G03935, AT2G03955, AT2G03958, AT2G03970, AT2G03972, AT2G04036, AT2G04037, AT2G04047, AT2G04050, AT2G04070, AT2G04090,
AT2G04110, AT2G04115, AT2G04210, AT2G04220, AT2G04250, AT2G04280, AT2G04290, AT2G04305, AT2G04340, AT2G04360, AT2G04460, AT2G04470, AT2G04480, AT2G04510, AT2G04580, AT2G04650, AT2G04675, AT2G04710, AT2G04730, AT2G04760, AT2G04770, AT2G04795, AT2G04820, AT2G04870, AT2G04925,
AT2G05025, AT2G05050, AT2G05087, AT2G05110, AT2G05150, AT2G05200, AT2G05230, AT2G05260, AT2G05270, AT2G05294, AT2G05340, AT2G05360, AT2G05390, AT2G05420, AT2G05441, AT2G05518, AT2G05530, AT2G05540, AT2G05550, AT2G05560, AT2G05570, AT2G05580, AT2G05590, AT2G05600, AT2G05632,
AT2G05645, AT2G05715, AT2G05750, AT2G05760, AT2G05765, AT2G05786, AT2G05812, AT2G05820, AT2G05830, AT2G05845, AT2G05890, AT2G05910, AT2G05914, AT2G05920, AT2G05935, AT2G05950, AT2G05970, AT2G05980, AT2G05985, AT2G06020, AT2G06095, AT2G06140, AT2G06280, AT2G06390, AT2G06410,
AT2G06420, AT2G06500, AT2G06660, AT2G06750, AT2G06760, AT2G06770, AT2G06822, AT2G06973, AT2G06980, AT2G06985, AT2G07042, AT2G07070, AT2G07090, AT2G07100, AT2G07160, AT2G07170, AT2G07190, AT2G07210, AT2G07212, AT2G07240, AT2G07270, AT2G07310, AT2G07420, AT2G07470, AT2G07510,
AT2G07520, AT2G07521, AT2G07530, AT2G07580, AT2G07600, AT2G07687, AT2G07716, AT2G07780, AT2G07790, AT2G07791, AT2G07811, AT2G09890, AT2G09900, AT2G09960, AT2G10020, AT2G10120, AT2G10160, AT2G10253, AT2G10256, AT2G10260, AT2G10265, AT2G10300, AT2G10405, AT2G10420, AT2G10430,
AT2G10530, AT2G10537, AT2G10550, AT2G10555, AT2G10590, AT2G10608, AT2G10614, AT2G10620, AT2G10735, AT2G10760, AT2G10802, AT2G10820, AT2G10830, AT2G10850, AT2G10940, AT2G10960, AT2G10965, AT2G10970, AT2G10975, AT2G10980, AT2G10990, AT2G11005, AT2G11020, AT2G11030, AT2G11040,
AT2G11135, AT2G11150, AT2G11165, AT2G11200, AT2G11220, AT2G11320, AT2G11330, AT2G11345, AT2G11350, AT2G11410, AT2G11462, AT2G11522, AT2G11600, AT2G11820, AT2G11870, AT2G11880, AT2G12083, AT2G12320, AT2G12325, AT2G12330, AT2G12340, AT2G12385, AT2G12400, AT2G12410, AT2G12450,
AT2G12462, AT2G12640, AT2G12646, AT2G12760, AT2G12770, AT2G12910, AT2G12945, AT2G13110, AT2G13115, AT2G13146, AT2G13150, AT2G13170, AT2G13280, AT2G13295, AT2G13300, AT2G13350, AT2G13363, AT2G13410, AT2G13431, AT2G13450, AT2G13460, AT2G13463, AT2G13469, AT2G13590, AT2G13630,
AT2G13706, AT2G13720, AT2G13730, AT2G13750, AT2G13760, AT2G13830, AT2G13840, AT2G13851, AT2G13900, AT2G13990, AT2G14045, AT2G14060, AT2G14070, AT2G14110, AT2G14180, AT2G14190, AT2G14200, AT2G14206, AT2G14270, AT2G14280, AT2G14289, AT2G14290, AT2G14420, AT2G14440, AT2G14500,
AT2G14510, AT2G14520, AT2G14600, AT2G14605, AT2G14630, AT2G14690, AT2G14692, AT2G14700, AT2G14730, AT2G14770, AT2G14790, AT2G14793, AT2G14830, AT2G14840, AT2G14843, AT2G14860, AT2G14900, AT2G14910, AT2G14940, AT2G14950, AT2G15010, AT2G15017, AT2G15020, AT2G15025, AT2G15045,
AT2G15100, AT2G15150, AT2G15160, AT2G15170, AT2G15240, AT2G15250, AT2G15270, AT2G15360, AT2G15410, AT2G15420, AT2G15440, AT2G15500, AT2G15555, AT2G15590, AT2G15710, AT2G15720, AT2G15730, AT2G15740, AT2G15750, AT2G15800, AT2G15830, AT2G15840, AT2G16000, AT2G16005, AT2G16015

Transcription factor: BBX31 (AT3G21890)
